6-phosphogluconolactonase activity
Caenorhabditis elegans, Gene Ontology annotations

Catalysis of the reaction: 6-O-phosphono-D-glucono-1,5-lactone + H2O = 6-phospho-D-gluconate + H+.

Identifier: GO:0017057
Parent terms: is a carboxylic ester hydrolase activity
Aspect: molecular function
Evidence codes: IBA biological aspect of ancestor; IEA electronic annotation

Genes annotated directly (1):
- Y57G11C.3 (Putative 6-phosphogluconolactonase): enables, IEA; IBA
